Factor: SFPQ (splicing factor proline and glutamine rich) (part 3 of 6)
Species: Homo sapiens
Database: GTRD 20.06
Method: at least one ChIP-seq meta-cluster of the factor in the promoter, -1000 to +100 bp from the transcription start site

Bound genes, continued:
ENSG00000225850, ENSG00000225746, CELF3, DLG5, DMWD, MDH1B, ARHGAP26, ENSG00000235253, WDR45, AL078581.4, H2BC4, ENSG00000225975, RPL37P17, LDLRAD3, ITGB2, FAM184A, ZBTB7B, DIPK2A, ZNF16, PHB2, BCL2L14, GDPD5, ACCSL, ENSG00000233885, NIBAN1,
ART2BP, RPL7AP50, ARHGAP12, RAD23B, VPS25, EEF1D, PPP4R1, ENSG00000255051, BKGD, ERGIC1, CALB2, AL135787.1, OSTN-AS1, MCRIP2P2, RNU6-425P, RN7SL203P, ENSG00000278959, IMPDH1, AC083880.1, ENSG00000237876, SPRY1, P4HA3, RNPC3-DT, CCT7, ENSG00000239602,
SLC12A5, HCP5, ZC3H12A, SQSTM1, RPS29P10, AC092279.1, CENPT, PDZD8, ARMC10, LOC392266, PLEKHF2, POMT2, ZMIZ2, PKM, HHEX, ENSG00000258556, ENSG00000256852, ENSG00000227679, ZNF282, PTPN3, ENSG00000235926, RN7SL124P, EEF2, LINS1, NFE2L3,
KLK4, ENSG00000174930, HM13, SRF, COX5A, TAS2R2, ENSG00000260445, CCDC144NL, LINC00244, CENPB, LINC02661, AC007272.1, YPEL2, SLC43A2, PARP14, NUP85, FANCA, AC107396.1, NUDT7, ACOT7, TTLL6, LINC01922, ENSG00000253755, ENSG00000259464, LGALS3,
MAP3K1, SOD2, GSTP1, ZNF578, ENSG00000224656, DNAH9, AOPEP, NOBOX, FANCD2, INPP4B, PPIL1, DCXR-DT, ENSG00000249301, NPM2, RPS29, DEK, CDC42BPA, MMP16, BSG, ADAMTS9, RFTN1, RPL15P4, LINC02225, CHRNA9, AC254629.1,
DHODH, SMAD3, AC091951.2, FHL2, AKIRIN1P1, LOC124900193, ENSG00000272772, DUSP1, ENSG00000248170, NAAA, INTS8, UNC5B, ENSG00000264187, TMEM120A, PRM2, NRBF2, MIR542, RPL10, RN7SL387P, CTNNB1, USP53, NECAB3, ENSG00000139323, GRM5-AS1, MIR16-2,
LOC100996385, ENSG00000226864, MIR4799, JUND, PDP2, MAPK7, FICD, ZC3H14, FAM216A, ARHGAP26-AS1, PRR14L, SNF8, DGAT2, EIF2S3, ENSG00000243368, CAV2, AC245100.6, DLG4, APEX1, AL590422.1, RN7SL492P, AC128707.1, LOC124900380, LINC00659, ABHD4,
LOC105375635, ANKRD6, RPL23, CNDP2, DGAT1, WDHD1, AK5, COL4A5, AC116337.3, ENSG00000228711, LINC00847, ENSG00000279401, NOM1, MIR627, KIF23-AS1, ZNF19, ABITRAM, ENSG00000233639, ENSG00000259021, CLXN, MFSD8, F5, CEP55, RPL13AP26, GRID2IP,
AC242426.2, RN7SL679P, SGMS1, PTGER2, HK2-DT, ENSG00000267506, ADAMTS9-AS1, LPXN, UBAP2L, ENSG00000226435, PHLDB2, CNMD, RPL26P6, ADAMTS19, RPS3AP36, RAC1P9, MTX1, KLHL27, LINC01772, ZNF213-AS1, ENSG00000258507, PPP2R3A, PSRC1, ENSG00000279579, ENSG00000269961,
RPL39, POLH, ENSG00000260685, PSIP1, ENSG00000232805, TP53, ENSG00000261299, RPL22L1, AC245297.2, FAM178B, RPL26P13, LOC100131441, ENSG00000251535, CYP4F8, LOC100419503, RNFT2, RPS25, LINC02577, ENSG00000242737, MAN1A2, ENSG00000279755, NOB1, AK4, SLC22A15, RPL26P29,
LOC100131465, RNU6-358P, OR4D2, CHRNA2, MBD1, AC027682.6, SNORD10, FOS, ENSG00000227505, ERICH6-AS1, RPSAP18, MIR422A, RPL21, RPL21P5, SNORD12B, ENSG00000259013, ATAD1, MYBPHL, SPIN1, MIR34AHG, CPSF6P1, H2BC10, MRPS5, SECISBP2, MARCO,
TRAM1, ENSG00000214455, AC010997.3, ENSG00000253428, AC012513.1, E2F1, BEX2, DYRK3-AS1, UBB, RNU6-665P, ZC3H11B, HIF1AN, RNF34, HPCAL4, ENSG00000279732, PRKAR2A-AS1, RN7SL468P, FHL1P1, MTHFD2L, ENSG00000238290, AC005696.2, AQP4-AS1, ARCN1, ENSG00000268133, RPL36AP47,
KHNYN, RPL23AP49, GTF2F1, SCML1, MPHOSPH9, SNRPF-DT, TAF1B, AC009097.1, ACTN3, SMIM15P2, CLDN20, APP-DT, AL390778.1, TENT4A, RNU6-746P, ENSG00000223749, ENSG00000279991, FGF20, AC245140.2, BZW1, ENSG00000259205, ZNF311, USP31, ANKRD19P, RORA,
NDRG1, ENSG00000271002, FLJ16779, SNORA3C, SHISA5, PTK2B, ENSG00000244167, C10orf88B, FBXL16, AC011468.3, PDE6D, IGHMBP2, AC073263.2, BUB1, ABTB2, SCAMP1, ENSG00000158747, ENSG00000227513, LINC03034, DSCC1, NEO1, UBTFL7, KCTD1, TRIP4, CTSA,
MXRA7, RNU6-636P, ASIC1, CSHL1, DTWD2, RNU6-921P, ENSG00000225979, ENSG00000272053, C1QTNF6, ENSG00000228305, DDR1, PLAAT4, AC013391.2, USP48, AP3B2, HRGP1, ANKRD17-DT, RAB6C, LINC00945, THEM4, MIR3159, SPEG, CHD3, RNU11-3P, TCAIM,
ARHGAP19-SLIT1, TMEM98, ENSG00000229539, SNORD14B, DLD, ZNF420, DACT1, MYH16, NCKAP1L, METTL27, KCNMA1-AS2, SLC38A12, AC026316.2, PANK4, LIAS, ENSG00000283366, LINC02912, ENSG00000271918, HSD11B1, CTTN, SEC61G-DT, RLIG1, ENSG00000272166, LOC100422398, AC073508.3,
ZFAT-AS1, ENSG00000256898, TUG1, ENSG00000264341, RPS4XP20, ENSG00000248305, AASDH, ENSG00000256737, ENSG00000234789, ENSG00000176124, LOC105372316, ACO2, ENSG00000272980, NRG1, ENSG00000224078, ENSG00000267858, LINC03007, TSN, UBR1, ENSG00000230647, ALB, AC064836.3, RASSF5, RNA5SP510, COL15A1,
LINC02633, ABCC5, GTF2IRD1P1, TSPYL2, ENO3, MRPS36P5, TBC1D21, PPP1R27, VPS51P4, AP000959.1, SARNP, AL359962.1, RBM14, ENSG00000260342, DNAH11, ENSG00000224864, ENSG00000259788, DISP3, RBBP5, LOC101927413, LRRC43, RERE, MRPL51, USP21, FBXO38,
NARS2-AS1, AL645941.3, USP43, TMEM79, LINC00964, ZNF638, ENSG00000259357, JADE1, VGF, ENSG00000257477, ENSG00000253541, RHOXF1-AS1, HGF, AC104472.1, KRT8, HNRNPH1, AC105345.1, MAP2K1, ENSG00000231381, USP22, RPL23AP69, TMSB4X, GPR19, ARF1, BRCA2,
H2BC14, P4HA1, AP001790.1, LINC01627, DCUN1D3, AP001178.2, VILL, LINC02504, PPIL4, C15orf61, ENSG00000218868, CLCN3, ENSG00000234683, ELOB, ELOVL5, RNU1-103P, SPEN, MED25, UBE2K, CNNM4, ENSG00000280032, CYP4V2, PIR, AC126177.2, BRD7,
AL353593.1, RPL23AP8, AIF1L, UQCRQ, NR4A1, LOC124901355, AC099786.3, SMARCAL1, RNU6-761P, ENSG00000253258, HIF3A, ENSG00000230756, FAM120A, FASTKD5, OTUD5, PEX5L, SAP30, KHDC4, LINC01252, AC087863.2, MTRFR, ENSG00000244560, ENSG00000225871, AC022973.5, SRP14,
CEP350, ENSG00000237163, TRDN, ENSG00000247324, CDRT4, FALEC, AL365356.1, TAF4, PIWIL4, TLX1, DUSP14, UBE2D2, INO80B, ZNF415, DYNLL1, MIR200C, C19orf48P, ENSG00000159239, ERBIN, SUZ12, EPS8, RNU6-940P, SPINDOC, FRG1HP, AUH,
AL121760.1, KRT18P39, QRSL1P2, ADAMTS18, TBC1D23, AC025171.5, ENSG00000214832, DDX3X, H3P46, TSPAN15, EPHA7, CDH10, SELENOT, GPR18, AL132712.1, TMEM33, RNU6-1245P, CFB, ARHGAP22, CYP4F3, NUDT6, ZNF821, CYP1B1, ENSG00000230021, AC103796.1,
MTMR4, RPRM, TAF8, HCG25, DMAP1, ENSG00000231655, MTND5P1, ENSG00000269037, SEMA4F, YIPF1, CCDC27, AC010654.1, SLC22A4, TRIO, RPL21P128, SERPINA10, GPR107, LINC01485, ENSG00000162840, WDR43, PDIA4, AHCTF1, SLC68A1, NACA, ENSG00000233272,
NUP42, MYL6, SNU13, ENSG00000271198, ENSG00000266441, OR4A18P, GDAP1, LINC02241, RNU6-753P, CGB2, FMR1, TBKBP1, AC104187.1, ENSG00000266364, LINC02118, ENSG00000264630, CHRNA5, SAILR, ENSG00000215483, USP7, ENSG00000141858, PRMT2IP, RNU2-37P, TRAV27, TREML2,
CRTC3-AS1, BOLA1, CPEB4, ENSG00000250293, SACK1E, TSEN2, AC010530.1, PLEKHO1, TRIM56, SYT17, ENSG00000228295, LRRC47, CYMP, IL1R2, SCMH1, FBXO4, SCPPPQ1, ABHD10, AL157832.2, AKT1, ENSG00000272081, SEC22C, GARIN5A, OXA1L-DT, RBISP5,
RPS28P2, ENSG00000260340, NUBPL, FGF14-AS2, FAM222A-AS1, GHR, CTNNBIP1, OCM, ZNF8-DT, PRDM16-DT, ENSG00000260493, MMS22L, IMPA1, C6orf132, SNORD51, AL139240.1, AKR1A1, AKR1C7P, ALDH16A1, ACSM2B, RN7SL39P, ENSG00000258485, CCDC196, SLC35B2, LINC02403,
FAM117A, DSG2-AS1, EDNRA, ENSG00000261575, ENSG00000233247, PTPN4, PTPRE, ENSG00000255669, ENSG00000227368, DLG2, RPL18AP13, SEPTIN9, ENSG00000276576, SLC8A3, DNMT3A, ENSG00000231599, AC245036.5, SRP14-DT, RNU6-795P, ENSG00000258647, METTL9, CCL27, GDI2, TCEAL4, SAMD7,
ZNHIT2, AC134508.1, NUS1, MAT2A, MCCD1, ENSG00000231304, ENSG00000228958, ENSG00000225981, TRAJ51, ENSG00000259687, SERAC1, ENSG00000272384, VPS41, GSTA4, NYAP2, SRPK2, GSDMC, ZNF24, RAB23, RPS26P4, H2BC16P, LOC101928417, MIA3, MTBP, AP4B1,
PARP2, SRSF7, SNHG16, ENSG00000237057, RASL12, TRA2B, ENSG00000230990, AC018695.4, OLFML3, DNAJC13, HIBADH, KAT6A, NADSYN1, UXT, PAPSS1, ZFP3, WNT10B, ENSG00000258359, ZKSCAN1, C4BPB, QKI, KIF20B, E2F6, ENSG00000245330, KHDC1,
ENSG00000279165, DECR2, ERRFI1, SRSF2, ZNF529, C1orf56, OR7E116P, YARS2, PROSER2, IL27, RPL23AP52, PRPF3, PUS7, EBF4, RNU6-1215P, ENSG00000258527, AC008676.1, ENSG00000256482, CC2D1B, ENSG00000272205, RPL17P35, ENSG00000184220, RNU6-91P, UTP20, MCF2L,
TOX4, POU2AF1, MAST4, MAN2B1, ENSG00000149557, RBM26, ENSG00000213569, LINC01619, UGP2, TST, SPDYE4, UBQLN1, ENSG00000259532, GALNT7, HEATR5B, SDHAP4, AC064801.1, LHX9, SLC25A13, ENSG00000235790, MSL3, ENSG00000183663, CD207, RHOT2, ENSG00000237953,
ENSG00000279138, AL360012.1, MIR515-2, RPL23AP83, ENSG00000257576, CCNL1, UIMC1, ENSG00000224263, FASTKD4, ENSG00000200084, HBZ, RWDD2B, HMGA2, ENSG00000238287, ENSG00000108958, NAGPA, KCNN3, RN7SKP266, STAT2, URGCP, ENSG00000271711, GSK3A, CNOT4, AL732314.6, NSA2,
AP000769.2, ENSG00000275198, U2SURP, ENSG00000267714, TMEM267, AC000372.1, RANBP2, CREB1, KDM4B, SMUG1, KIF5B, PLPP2, FGL2, RPL23AP12, PCLO, CCND3P1, USP54, HNRNPA2B1, ENSG00000280387, ENSG00000233703, CXCR2, GULP1, ROS1, ZNF333, GATAD2B,
PRANCR, PTPDC1, ENSG00000180389, LINC02372, ENSG00000234494, STK32C, HSPA2-AS1, ENSG00000260537, NEDD8-MDP1, ENSG00000232352, SLC29A2, FTCD, LINC03050, MUC16, DOHH, TUBD1, CACNA1F, VIM-AS1, LARP1BP1, CNOT10, ENSG00000267764, LOC101927414, LOC124900322, ASH1L, MCF2L2,
ZNF585B, ENSG00000278499, ENSG00000258732, ZSWIM5, GATA3, LRRK2, TYSND1, ENSG00000225259, DHX34, ZNF497, CYP3A5, RIPOR3, ENSG00000249410, PCDHB13, SYCP1, ENSG00000279993, PARLP2, GRIPAP1, MIR126, SAFB2, DPP10, ENSG00000270927, SRPRA, ARHGAP31-AS1, ZIM2-AS1,
SC5D, ENSG00000279147, WNT1, ENSG00000197214, WDR88, ENSG00000259424, TBC1D8, LINC01450, CHEK2, RP1, HLA-DQB1, ENSG00000236018, LTB4R, POM121, GLT6D1, ENSG00000237806, FEM1B, LOC100129923, ENSG00000231123, DGKZ, EIF5A, ENSG00000224043, SNX21, ACD, CAPZA3,
BAZ1A-AS1, AC245014.3, ENSG00000257954, ENSG00000260051, HRH2, AL021807.1, AC008622.2, ENSG00000253695, TCEANC2, RNU6-471P, PPM1G, AL110292.1, WASHC4, TCF25, ENSG00000267199, SMG7, TBC1D9B, METTL15, FKBP5, ENSG00000253224, ENSG00000279271, PPP1R8, UBE2W, ENSG00000271173, XRN1,
AKTIP, FAM209A, SEC23IP, ENSG00000279689, MIR6074, KYAT1, LRP4-AS1, TMTC2, TADA1, ENSG00000228966, ENSG00000213197, PHAF1, BCL2L10, ENSG00000232903, TLCD3B, DCAF16, EPHA8, ABCA8, LOC100420226, LRRC37A3, COPS6, PNP, C18orf32, TERLR1, MLF2,
LOC124900542, RNU6-898P, MIR4432HG, ZBTB35, SCAMP4, RTN4RL1, ENSG00000230630, GVQW3, AC107926.1, ST8SIA6, ZNF233, PTPMT1, RNU6-1247P, PLSCR1, RAI2, CAMSAP2, WDR11-DT, AC005537.1, AL121992.3, RNU6-374P, LAPTM4A, IRF9, CYTH3, BNIP3P1, AC109597.2,
EGFR, AL117378.1, ZKSCAN8, RBM23, AC051619.7, ADAMTS9-AS2, ENSG00000249876, ENSG00000282682, TMCC1-DT, RNA5SP194, ENSG00000229596, AL355001.2, LINC00687, AC109349.1, ENSG00000231154, TBX1, NDUFS5, PTK2, MRFAP1L1, SERGEF, PRKD2, MIR4281, CTNND2, MOG, AL445288.1,
PRKD3, CFTR, LINC03041, PPP1R15B, ENSG00000234558, TMEM237, TCERG1, CHEK1, WDR64, TAF6, AC093512.1, AC008601.1, CRTC2, HSPB8, SERTAD1, PDE3A, CTU2, AL512310.9, SGO2, LNX1, YEATS4, CGREF1, SMC5, ENSG00000267140, NOD2,
DPYS, ZFHX4-AS1, CCNT2, LOC124904153, LINC01961, ATXN7L1, CYP3A52P, COG2, PRICKLE3, CA5B, ENSG00000171714, ENSG00000258704, RAB4A, ZAP70, BDP1, ENSG00000270610, ENSG00000255439, EID3, AC005225.1, SIRT5, CCNI2, TC2N, OCLN, AP3D1, RN7SKP14,
SYNE1, C7orf25, SHISAL2A, WDR27, NOL9, SATB2, AC005332.3, ENSG00000214669, MIR5696, NFASC, ENSG00000258290, ADRA1A, JUP, ENSG00000133961, ENSG00000245750, FAM138B, ENSG00000270945, RRM2P2, COL3A1, ENSG00000256311, SUGP2, RNA5SP142, MIR3621, ENSG00000230280, RNU7-77P,
TFAP2A, BRF1, ENSG00000220643, ENSG00000280276, MGME1, COPS3, ENSG00000270614, ENSG00000226557, ENSG00000223559, CRYZL1, AC079949.2, MIR519D, AC072062.1, KAT14, EPDR1, AMDHD2, SPAST, SNORD59A, ENSG00000216285, MSTO1, RPL28, TMEM54, AL355075.2, MIR5588, USP6NL,
IGLV4-60, DDX39A, CCDC137, LETMD1, MIR6715A, RNF19B, MIS18A-AS1, LINC02815, LOC124900775, NETO1, HCRTR1, GJA1, EVL, NORAD, FAM234A, UNC13C, PIMREG, MCM8, MIR5009, CYP4F2, SLC24A4, PHF12, GNAS, OR5M5P, ENTR1,
AC023137.1, ZIC4, TSC22D3, PTPRF, PNLDC1, ENSG00000226755, SNORA48, AC004584.3, CDH5, ISCU, MIR3164, AIFM2, NFIB, NRSN2, ANP32E, FAIM, NOP56, RPS20P30, OR1I1, NLRP2, MIR4795, XRCC4, ACY3, GMPPB, AFF4,
RPL17, PHAX, HOXA9, SBF2, SCYL2, SGSM2, ENSG00000245662, BBIP1, SLC5A2, CCDC107, TSACC, BFSP2, TRIM41, XIAPP3, TKFC, RIF1, RNU6-673P, IQGAP2, KCTD21, TRPM7, HPS5, SFSWAP, SIPA1L1-AS1, ACSF3, FGD5,
FAM117B, ENSG00000228175, MYPN, RNF6, RNU7-2P, TELO2, MRPL58, CALHM6, ENSG00000238018, ENSG00000227264, ZNF337-AS1, CCDC28B, KNL1, OR10J6P, C15orf40, TNFRSF10C, ZNF358, AMN, CLDN3, CPSF3, TEC, GREB1L-AS1, GBA1, PPIB, TARS3,
RN7SL197P, SFTPC, RFESD, MTHFS, SURF6, NOL11, RAD51C, KCNV1, SREK1IP1, SASH1, ENSG00000253266, RAB41, RPL41P2, ARAP3, ENSG00000278446, SOD1P1, ENSG00000237415, RLBP1, PRPF40B, HNRNPU, ENSG00000237931, PKMYT1, ADCYAP1, LOC110467521, PADI4,
DCAF8, AC011897.1, LRRC53, ZNF692, BLTP3A, PTCH1, RNU6ATAC23P, PSMG2, ENSG00000176007, AP002336.1, MACROD2, GRHL2-DT, ZDHHC14, LRRC1, ENSG00000249572, OCEL1, ACER3, GFPT1, ZNF250, NOC4L, WDR87, AMN1, LMBR1, ENSG00000231184, ZNF217,
LINC02179, AC099684.3, HHIPL2, RGPD4, CARS1P2, AL356309.1, LRWD1, ENSG00000176882, LOC124903372, ENSG00000269737, PSME4, SAMD5, HS6ST1, CHRNA4, CDHR3, SUCO, SNORA84, AC087463.1, PARD3B, KBTBD11-OT1, ENTREP2, AC008991.1, OSTN, ENSG00000226445, RAPGEF2,
SAV1, SPATA6L, PNRC1, ENSG00000229367, RTN3, ENSG00000234748, ASPM, PCGF3, IGF2BP3, UCKL1, SHCBP1, NUB1, ENSG00000259389, ENSG00000253810, ENSG00000233197, SNORA77, PRRG3, PHYHIPL, AC016257.1, TMEM186, CNOT8, GUSBP1, U2AF1L4, PRKRA, ENSG00000280904,
PAN2, GDF15, ERCC6L, GTF2A1L, ABCF1, GPRC5D-AS1, GRIK5, MIR153-1, ANO2, NSMCE4A, AOC2, ENSG00000004866, ATF3, SETDB1, ENSG00000202344, ENSG00000229559, PDK2, ADAMTS8, CSTF2T, AC002519.1, SCGN, ZNF248, C1orf74, DNAJB2, MCM9,
MCCC1, CFAP54, AC022034.4, CSMD2, TUBA3E, LOC124907880, LINC01716, RRP1B, UBE2E1, TRAPPC8, P3H1, CMC2, TMEM106B, AC108516.1, RABL2A, TFF3, ENSG00000226819, SLC14A1, BMPR2, ENSG00000234043, POGK, ENSG00000245322, MAPK9, AP001972.2, ENSG00000224471,
ENSG00000216624, AL360270.3, LDAH, AL451085.1, ENSG00000206120, AL160408.3, NR2C2AP, ENSG00000123009, PGM2, UBE2U, YARS1, TBC1D2, ENSG00000255113, E2F7, AL359643.2, KRT87P, ENSG00000234104, CASP7, XRCC3, HDAC4, NUDT1, RARB, SRGAP2, ENSG00000260170, CSDE1,
ARLNC1, AL683813.1, GREB1L, NOXA1, AC078776.1, ENSG00000280257, ENSG00000270673, CARHSP1, TAAR3P, KLHL20, CAP1, SLC25A43, MEGF8, ENSG00000236535, AC093620.1, AMDHD1, DVL2, ENSG00000224725, LOC107985126, RPS6KA5, LINC00939, ENSG00000257976, RACGAP1, KATNBL1, PSME3,
CCL19, FAM209B, TRIAP1, TMEM39B, NPM1P50, LXN, AC010247.2, LRRC46, ENSG00000228095, CELA2B, RPS3A, ENSG00000226014, LOC100287856, PGM5P3-AS1, ENSG00000232105, RPL7P5, ENSG00000280318, ARRDC1-AS1, CA1, ENSG00000283251, AC006042.4, OR4D1, DERA, ZNF500, RAC3,
PLEKHH2, MYO7A, ENSG00000213434, AP001437.1, ENSG00000181355, KIF1B, LRFN3, ENSG00000230299, ENSG00000215197, RNU6-837P, ZBTB41, TMEM232, RNU6-122P, EIF5B, SEMA7A, XPOT, HSP90AA1, RIOK1, ENSG00000283467, RSBN1L, ENSG00000241810, ENSG00000274827, LINC03009, AC135050.3, SDHAP1,
FUBP1, SNORA16A, DIXDC1, FAM133B, AC018809.2, YTHDF3, ENSG00000226549, SPTSSB, ASNS, ENSG00000257514, AC005692.2, ENSG00000250576, ENSG00000277327, AC073864.1, BCAN-AS2, CNTNAP2-AS1, AP003068.3, BAMBI, CDYL2, YBX1P4, ENSG00000259630, SERPINA3, ATP6V1H, NCAPG, PARD6G-AS1,
ENSG00000243981, LINC02828, CRELD1, SLC26A4, ENSG00000269721, MX1, MSMP, COPA, AC073283.2, CAPN5, TAB1, MRM3, HSPE1P22, RNU6-99P, ENSG00000255992, PDPR2P, AL031848.2, ENSG00000263307, MTND4LP13, TMPRSS11F, CXorf65, RNA5SP49, DSCR10, LINC02987, ENSG00000281889,
CPVL, ERO1A, SMARCAD1, SRPRB, CEP192P1, FRMD4A, SKIC3, RNU6-505P, ENSG00000237861, CDH26, CD24, ENSG00000253454, ENSG00000279570, ENSG00000224448, ENSG00000262235, AL391095.3, CHGA, HNRNPA1L2, RPL23AP66, ATXN10, ENSG00000214525, ADCK2, SBF1, CEP70, WSCD1,
LINC00581, CDKN2A, SPMIP10, ENSG00000253126, ENSG00000228426, RNU6-731P, RN7SKP109, MICAL3, MATCAP1, LINC02194, ENSG00000220131, ENSG00000213683, SELENOM, AL441943.2, AC022509.3, CPOX, ENSG00000225185, BCL2L13, ETFDH, NOVA1-DT, AC007029.1, APH1A, AC011773.1, ITPR1-DT, AL138966.2,
PHF23, INTS2, WFIKKN2, HEXB, PDAP1, AGR2, ARRB1, MIR4300HG, MPPE1, RN7SKP114, GIMAP6, SETD6, CEP63, FASN, ZBTB2, MKS1, C1orf159, ALPL, ERCC6L2, RANBP9, TNN, RMI2, PGR, SLC48A1, Z98259.1,
CEP112, LOC105372126, SNORD13, ENSG00000215802, SSUH2, ENSG00000237212, PHKG2, ENSG00000229237, LIF-AS2, RAB1B, UMAD1, AL138733.2, UBA1, CHD5, ZSCAN5A-AS1, ELP3, BDNF, ENSG00000280607, TRIM61, DAD1, MYO1C, MUC13, BCL7C, ATF7IP2, AC025741.1,
MRPL40, ETV7, CATSPER2, H2AC6, HBD, KLF6, MARCHF1, AC026785.2, RPL6, PCK1, IFI6, RPL4P3, COA1, GPR21, RPS15AP35, RPLP0, MAN1C1, FILIP1, ENSG00000228134, DUXAP1, SLC12A4, MFAP3, NTAN1, SPATA31J1, APLP2,
ZNF827, ENSG00000253968, SNORA63, PDLIM1, LACTB, ENSG00000169253, RBM38, IFT25, ENSG00000258493, ENSG00000229436, ENSG00000258925, VPS45, SLC27A1, ZNF516, AFAP1, PLEKHB2, MAN2A2, LINC03143, HNRNPA3P17, LINC00485, PTK7, HOXC9, NTRK2, INTS1, ZDBF2,
MSRA, TCEAL2, GNGT1, MIR1289-1, AL359711.2, AC112721.1, LOC115308161, TAF2, SPNS1, CLDN16, PNMA2, ZNF432, MSGN1, RNF213-AS1, SLC9A3, RNU6-1, LOC122455340, RWDD1, SNORD46, AL121578.3, ENSG00000280405, MIR4688, ZNF549, AGA-DT, KAT2B,
ENSG00000224341, ZNF385D, SULT1B1, MIR4769, PLPP4, ENSG00000283084, LOC124902338, BCL2L12P1, ENSG00000214289, AL138762.1, ENSG00000267477, SOCS2-AS1, ENSG00000236352, TSTD3, SLC11A1, AC006076.1, ENSG00000269637, TMBIM7P, ENSG00000258017, TG, SRC, FGFR3, B4GAT1, ITCH, NUP133,
HECTD2, WDR70P1, AC117386.2, RNU6-1333P, RAB10, ENSG00000254454, ENSG00000283369, MTMR11, LINC01486, OR13Z1P, LSM2, ECT2, LINC02351, AFG2A, TMCC2, SLC9B1, PSMD3, BNIP1, HNRNPL, SIX4, NUTF2, ZNF714, ENSG00000112541, ENSG00000248118, STAG1-DT,
IFT74-AS1, MYC, PLEKHA6, CA11, IQCH-AS1, BPGM, DCBLD2, LCP1, UHRF2, TIMP1, DGLUCY, ENSG00000230415, ZFP69B, AC034102.3, RPRD2, TTR, MAPRE2, NMNAT1, CAMK2D, STARD13, TAF4B, ENSG00000229939, IAH1, ENSG00000283367, CLP1,
PLD3, SNORA57, SLC22A17, ETV3, MIR4729, USP35, DNAJA4, CLTC, ENSG00000268100, ENSG00000263884, RNU1-84P, L3HYPDH, SMG8, OGN, ZNF528-AS1, AL591504.1, ENSG00000237456, DHX29, ENSG00000275811, SLC16A1P1, RNU6-689P, CST3, ENSG00000257379, ENSG00000283431, CPEB1,
ENSG00000226040, ENSG00000234518, LINC03014, LINC02054, ZC2HC1C, ENSG00000176970, PIEZO1, ENSG00000252238, KPNA1, HBM, PMEPA1, SAXO4, AP001628.1, YAP1, LARP4B, MIR5695, IKZF1, GTF2IRD2B, CDPF1, LARP4, TAP1, ENSG00000261094, RAB19, AP006748.1, NRDE2,
METTL2B, ERLIN2, NPM1, PHACTR4, SERPINB2, HLTF, ENSG00000270680, CROCCP3, C16orf95-DT, ENSG00000181135, TTLL4, HNRNPM, LOC133332, ENSG00000232050, ARSF, AGAP3, ASCC1, AC083806.3, LNCTAM34A, MRPL3, DNMT1, GPC2, ZNF442, GLS2, RTTN,
RNVU1-28, MINDY1, ENSG00000206549, DDX50, OR7E108P, ENSG00000238151, NDUFS5P6, ENSG00000188831, WNT7A, RNPC3, CMIP, AC024257.4, NARF-AS2, ENSG00000279907, H2AC9P, AC090791.1, LINC03051, MIR320A, AC011284.1, CSKMT, CERS4, KIR3DL1, RIPOR1, PAIP2B, ENSG00000271650,
NUP214, MMACHC, MDP1, ENSG00000275307, CCNG1, C6orf58, OR4G3P, EMC1-AS1, SMU1, AC022201.2, SPTA1, SNORD19, RPS8, RN7SL764P, SNORD49A, PABPC5, ENSG00000254185, EYA2, PLEKHA7, ENSG00000225660, PPP2R3B, ENSG00000237294, RELN, AL033379.1, MT-TW,
CRTAP, FMO5, WARS1, ENSG00000231728, ME3, AC018755.4, C6orf62, ENSG00000261612, NRSN1, RPL12, NFE2L2, FOXO1B, RPL7AP10, ENSG00000163156, HMGB2, THAP9-AS1, LOC124904535, MLF1-DT, CDH2, AC120024.1, ENSG00000218029, CDNF, HRK, C9orf163, LOC107984970,
REN, GTPBP1, OR8T1P, NR2C1, ADI1, ENSG00000240489, CD86, QTRT2, PAFAH2, ENSG00000260459, SCRN3, ENSG00000259341, GARNL3, AL512625.2, TUB, ADHFE1, RPL7P1, RN7SKP89, ENSG00000275312, LDHBP3, THNSL1, RNU6-620P, RN7SL677P, CCSER2, ENSG00000282728,
RNU6-1155P, TBC1D19, CHRNA7, MAP3K20-AS1, BANF2, PRR15, ENSG00000262660, CENPP, ZNF76, LOXHD1, MIR519E, RNU7-147P, HK2, SH2B2, ENSG00000267348, RNU6-1165P, DONSON, ACAD11, MATK, ENSG00000233891, MIEF2, RMC1, PAPLN, LOC101927609, NT5C3B,
LOC124900275, GAS5, GATA2, EIF3G, DNAH5-AS1, CDC37, CDKL3, ENSG00000228201, ENSG00000280129, INTS4, AC106037.3, RNA5S17, MROH7-TTC4, ENSG00000271853, COQ7, LTAP1, PRKDC, GLDC, C14orf93, TLE3, SLC20A1, SORCS1, UNC13B, GPIHBP1, DBP,
ENSG00000260657, SLC35B3, ENSG00000229165, IFT122, AC069213.1, SIL1, RMDN2, ARPC4-TTLL3, TRBV30, TMEM126B, WNT10A, SYCE1L, CCDC117, IER5L, ENSG00000233915, ACSL6-AS1, SMYD4, ENSG00000235522, ENSG00000257094, TAAR5, TERC, GXYLT1P7, RNF43, HIST2H2BB, ENSG00000256377,
FNDC5, SNRNP70, FCGRT, B3GALT9, EIF2S1, LRP2BP, ENSG00000240429, MAN1B1-DT, YBX1, TTBK1, POFUT3, PFAS, RPL17P36, CRTC1, HMGB3P31, PPIAP30, TAOK3, AC083836.1, ENSG00000259349, HIGD2B, ZCWPW2, ENSG00000243494, ENSG00000277479, RUNX2, SCAI,
RPL10AP9, ENSG00000249650, ENSG00000256125, ENSG00000144158, MCFD2, ENSG00000214684, NUP93, USP24, AC100872.2, PRR7, ENSG00000271538, SIVA1, POLR1A, GGA3, LOC124904974, TMEM87B, GUCA1B, ENSG00000215158, ENSG00000250316, LINC00385, AL356752.1, AC016251.1, PIM1, CTSH, RHCE,
NCKAP5-AS2, MAEA, ATF7-NPFF, TEX13D, ENSG00000231147, MIR6722, ERBB3, SLC7A7, ENSG00000196383, TSPOAP1-AS1, AL390066.1, POTEH, AL139022.2, PDP1, PRSS53, MTO1, ENSG00000225039, COG1, PKN1, ATP2C1, BLTP3B, YEATS2, UNC119, TMEM14C, RNVU1-22,
CBR4, TIAM2, AL451127.1, ENSG00000271086, MAVS, SMNDC1, LINC01583, SRPK2P1, MIR522, ENSG00000250684, FP325330.3, RRP8, MIR762HG, ENSG00000230997, LINC02043, ENSG00000249942, PRTFDC1, TRAPPC6B, FNDC11, ZNF692-DT, NEK11, ENSG00000205414, TNFAIP3, LINC00851, EIF2AK3,
USP40, EXOC1, NGF, FBP2, EXOSC5, SPPL3, ANKRD52, IGFBP2, PARVB, ENSG00000254225, LRCH4, AC110603.1, MIR193B, ENSG00000239351, ENSG00000259020, NDNF, RN7SKP24, SLCO1A2, AC068675.1, OR1L6, NF2, CMYA5, SRPK1, EDRF1-AS1, DPY19L2,
RNU6-1322P, ENSG00000243404, SPRTN, SIDT1, ENSG00000253213, TMEM260, AP002433.1, RNU6-1204P, AC004543.1, ICA1L, RNU6-1041P, MAP4K1-AS1, AC092354.1, ENSG00000258582, DAZL, AL157400.5, ARAP1, SIGMAR1, ENSG00000234466, ST20-MTHFS, C2orf72, SAMD13, ZNF28, ENSG00000220666, AGPAT5,
GARIN2, MROH8, VDAC3, CRYGB, AC068473.5, GK3, GHRLOS, ZMIZ1-AS1, IRGQ, EIF1, ENSG00000255136, ENSG00000253429, RABGGTB, ESRP1, ENSG00000229862, SLC2A9, NDUFS7, DCDC2, ZNF619, TAOK1, GTF2IP12, RPRD1B, ENSG00000269939, RNU11, GPKOW,
CRYBB2P1, SEPTIN7P9, LSM14A, RPS10P8, EMILIN3, ENSG00000279576, AL355472.2, UBAP2, AC087289.2, GNAO1, GGCT, AC005779.2, PSME2, ENSG00000217585, HAP1, LOC100294713, RN7SL88P, ENSG00000255663, ENSG00000230739, GPR137C, RPL30P5, TBXT, DRC11, AC024475.1, ENSG00000233723,
HBEGF, CACNA1G, EXOC7, ZC3H4, DPY19L4, TBX10, ENSG00000233590, IFT46, ENSG00000236269, MST1R, SNHG25, ENSG00000163602, R3HDM2-DT, C16orf95, MIR3153, ENSG00000226519, DAPL1, RN7SL616P, LRRC19, EIF4A1P12, AL357033.1, NUSAP1, SEPTIN7P13, FSCN2, MTND4P21,
TTLL3, RRM2, C1orf122, SH3BP5L, NCBP2, GPN1, CD55, OR4X2, KLC2, ENSG00000272662, LOC124900360, ENSG00000249141, ENSG00000258679, GNB5, SHROOM3, EID2, TOPBP1, SEL1L2, ENTPD3-AS1, RPL21P91, NUCB1, ENSG00000249973, KAT8, ZNF383, AL353771.1,
EFCAB7, ZMAT3, UBE2A, RN7SL836P, NRXN2, APH1B, AC007298.1, PANK2, ARK2C, NAGLU, TUBGCP3, RPL7AP32, METAP2, DVL1, TNIP1, SDHD, QNG1, ENSG00000248873, INPP5K, ENSG00000243802, ENSG00000256844, ENSG00000250731, ELF2, MIR4422HG, C2orf69P4,
AC084882.1, MCAM, PSEN1, RNMT, BTF3, ACVR2A, SOX13, AC004943.3, ENSG00000260602, LINC01095, ENSG00000241367, LRRC17, AC002480.4, C11orf58, MAGOHB, SUMO2, RNVU1-27, RNU6-1227P, ENSG00000254294, REXO4, YME1L1, GTF3C5, BTBD9, RPS15AP14, PPP1CC,
DEFB133, IHH, MS4A3, GTPBP2, ATG4B, LINC01686, ENSG00000270322, PLP1, RIC3-DT, ENSG00000229288, PARP11-AS1, COX11, BACH2, SP1, ECI1-AS1, ZNF501, STXBP5L, SRSF5, ENSG00000279089, STARD4, AF111169.1, ZFP28, PTPRA, AP3S2, MAPKAPK5P1,
UBAC1, LOC100996660, ZBTB3, AP000697.1, GMCL2, TBX3, CHORDC1, RBFOX3, WDR11, ENSG00000255497, COMMD1, RNU7-45P, ENSG00000235316, LINC00885, LOC391092, APOBEC3G, HORMAD1, SLIT3, BRPF1, ENSG00000199218, CSAG4, ENSG00000232702, LOC105373390, BMAL1, MPHOSPH6,
LOC101927377, AL354836.1, SENP1, PTCSC2, HSPD1, SUGT1P3, RSBN1, DNAJB11, ENSG00000267046, LINC02345, ENSG00000270491, AC135048.2, TBC1D13, LOC101928682, RN7SL814P, ENSG00000244211, PTPRN2, ALDOA, CLEC19A, ENSG00000140650, ENSG00000217643, UBAC2, MOBP, POT1, EHBP1L1,
PMP22, LINC00886, ANKRD42-DT, PRMT3, ENSG00000213755, AL392046.1, ZNF608, H4C8, ENSG00000200708, DCAF13, TSSC4, RNF31, ENSG00000272455, GABRR2, RNU6-844P, ABHD16A, SNAI1, NTAQ1, DUT, CORO2A, ENSG00000231926, RNA5SP278, SLC30A10, DSTNP2, ENSG00000230037,
OR5C1, LOC100130018, G2E3, SPTY2D1, ARHGAP20, KLHL36, WFS1, LINC01527, RMND1, OSR1, SCN5A, SAMD11, LINC00856, ENSG00000223539, OGFOD3, PTTG1, AL596223.2, PEX10, IGLV1-47, ENSG00000236437, RPS2P55, ELMO3, LAD1, SEC22B, KCNK10,
ENSG00000270243, ARHGEF25, AL354892.1, ENSG00000230216, RPAP1, PPIG, TRIT1, AL133243.1, MIR1538, RPLP0P2, RNU6-660P, ENSG00000235748, ENSG00000235032, FGF12-AS2, DET1, CTBP2, ENSG00000215049, MRPL42, ENSG00000278013, RBM12, ARL14EPP1, VIRMA-DT, ZKSCAN7P1, AL162386.2, SNRNP25,
PGAP4, SEPTIN2, ENSG00000258973, PLA2G4E, LOC124900206, C1GALT1C1, SLC17A3, ENSG00000251118, ENSG00000270569, CYB561A3, ITIH5, LOC100421343, KRT19, ENSG00000231294, AMZ2P1, MED28P2, SAMMSON, CCNYL2, BCAS3, RCCD1, DNAJC19, AL354813.1, ZNF7, ENSG00000262879, ORMDL1P1,
TRIM13, RARRES2, WASF2, ENSG00000229944, ZNF33A, SH2B1, ENSG00000280362, ENSG00000203761, RNA5SP297, RTL8B, OSBPL10, ENSG00000248569, FBXO31, ARHGAP24, BET1L, ENSG00000273472, MIR619, VAV3, LAMB4, ENSG00000212994, SH2D2A, ROR2, NAA16, AL121895.2, SPTLC1,
ENSG00000223734, IGF2BP2, LOC124904917, MEAK7, CUL3, NDUFB4P1, CYP2C9, SNORA73A, AL031772.1, ENSG00000260848, EHMT1, SS18L2, ING3, CYBC1, TRBV25-1, HNRNPUL2, TULP1, ENSG00000271101, AC128685.1, DNAJC7, ARHGEF2, DDX6, FOXN1, RNA5SP464, NME6,
RPS3AP8, ITGAE, ST3GAL2, SMAD7, ENSG00000243347, OR2A4, ENSG00000275756, LOC100533643, UBE2E3, PIM3, LINC01582, PANK1, ENSG00000236440, NXNL2, AGAP1, ZNF761, UBE2J1, INPP1, DBN1, TSGA10, IKBKG, RPGR, RN7SL832P, ABCF2P2, HBP1,
RPL35AP, ENSG00000262481, MICOS10, CYP2R1, AC247036.1, ENSG00000260764, LPAR1, CYTH2, TMEM9B, NBPF9, AL161668.1, CD81, CHCHD7, ADAT2, SYCP2, DENND3-AS1, CHRNA3, HSDL2, ENSG00000274721, EPPK1, LOC101927847, AL109837.2, ENSG00000238141, AC126177.3, MTG1,
BAHCC1, ENSG00000237251, ENSG00000259208, USP32, OR9K1P, TCERG1P2, CENPK, CYP11B2, ENSG00000156273, WDR26, PSMC5, RPL35P3, GNAI1, MTCO1P28, DDAH2, RPL7P12, ENSG00000232624, AL358072.1, MAP3K19, LINC02746, ANAPC2, PDE8A, GTF2IRD1, AC113391.2, ENSG00000255377,
ENSG00000254013, MIPEPP3, ENSG00000260687, RAB3IP-DT, SDAD1, RIT2, PHPT1, OSER1-DT, ID1, RSPH14, WDR91, RN7SL711P, CAPG, XRN2, RNA5SP77, LINC00570, LOC124902815, ZNF521, ENSG00000279522, NMRK1, ENSG00000213260, PNRC1-DT, QRICH1, IL6ST, ENSG00000270681,
GALNTL6, EGFL7, ENSG00000250587, LINC01587, SNORD20, SHKBP1, PCDH17, ENSG00000234925, AC116351.2, XRCC6P4, ENSG00000184423, STK36, SMIM12, GTPBP3, AL139288.1, ACAD10, LINC00943, ABT1, IL9RP5, RPS12P12, INHBE, WHR1, ENSG00000251666, TIMM22, MAP3K9
